Organism: Homo sapiens
Source: KEA3, KinomeScan library
Content: kinases bound by a drug in KINOMEscan assays

Kinases bound (209):
AAK1, ABL1, ABL2, ACVR1, ALK, AMPK, ANKK1, AURKA, AURKB, AURKC, AXL, BLK, BMP2K, BMPR1B, BRSK2, BTK, CAMK1, CAMK1D, CAMK1G, CAMK2A, CAMK2B, CAMK2G, CAMKK2, CDC42BPG, CDK11A,
CDK16, CDK17, CDK18, CDK4, CDK7, CDK9, CDKL2, CDKL3, CHEK1, CHEK2, CILK1, CLK1, CLK2, CLK4, CSF1R, CSK, CSNK1E, DAPK1, DAPK2, DAPK3, DCLK1, DCLK2, DCLK3, DDR1, DDR2,
DYRK2, EGFR, EIF2AK1, EIF2AK4, EPHA1, EPHA2, EPHA3, EPHB1, EPHB6, FER, FES, FGFR1, FGFR2, FGFR3, FGFR4, FGR, FLT3, FLT4, FRK, FYN, HCK, HIPK1, HIPK2, HUNK, IGF1R,
IKBKE, INSR, INSRR, IRAK1, ITK, JAK2, JAK3, KCC2D, KGP2, KIT, KKCC1, KPCI, LCK, LTK, LYN, M3K12, M3K2, M4K1, M4K3, MAP3K10, MAP3K11, MAP3K14, MAP3K15, MAP3K19, MAP3K20,
MAP3K3, MAP3K4, MAP3K7, MAP3K9, MAP4K2, MAP4K4, MAP4K5, MAPK7, MARK1, MARK2, MARK3, MARK4, MATK, MELK, MERTK, MET, MINK1, MLCK, MP2K1, MP2K2, MP2K5, MST1, MUSK, MYLK, MYLK2,
MYO3A, NDR1, NEK1, NEK2, NTRK1, NTRK2, NTRK3, NUAK1, NUAK2, PAK1, PAK2, PAK3, PAK4, PAK5, PFCDPK1, PGFRA, PGFRB, PHKG1, PHKG2, PI42C, PIP4K2B, PIP5K1A, PIP5K1C, PKN1, PKNB,
PLK2, PLK4, PTK2, RET, RIOK1, RIOK3, RIPK1, RIPK2, ROS1, RPS6KA1, RPS6KA2, RPS6KA3, RPS6KA6, RPS6KB1, SBK1, SIK1, SIK2, SIK3, SLC12A7, SLK, SRC, SRPK1, STK10, STK16, STK17A,
STK17B, STK24, STK25, STK26, STK3, STK32A, STK33, STK35, STK39, SYK, TAOK1, TAOK2, TAOK3, TBK1, TEC, TEK, TGFBR2, TIE1, TNIK, TNK1, TNK2, TSSK1B, TXK, TYK2, ULK1,
ULK2, ULK3, VGFR1, VGFR2, WEE1, WNK1, WNK3, YES1, ZAP70

Set: AZD4547
